microRNA set: GO0050927 positive regulation of positive chemotaxis
Species: Rattus norvegicus
Database: miEAA, miRWalk GO mature

microRNAs (1):
- rno-miR-23b-3p
